PDGFR-beta signaling pathway
Homo sapiens, Harmonizome dataset PID Pathways

A series of molecular signals initiated by the binding of a ligand to a beta-type platelet-derived growth factor receptor (PDGFbeta) on the surface of a signal-receiving cell, and ending with regulation of a downstream cellular process, e.g. transcription. (Gene Ontology, GO_0035791)

Link: http://public.ndexbio.org/#/network/c901a3e4-6194-11e5-8ac5-06603eb7f303
Set type: pathway
Association: protein-pathway associations from curated pathways
Measurement: association by literature curation

Genes (125):
NCK1, RAP1B, RAB5A, YWHAH, PIK3R3, PIK3R2, ACTA2, ARPC3, SOS1, PPP2R1A, PAK1, PDGFRB, YWHAB, HCK, CTTN, PTPRJ, PIK3CG, DOCK4, PIN1, FGR, ITGB3, CBL, SPHK1, S1PR1, BRK1,
PTPN1, ACTR3, RASA1, NHERF1, HRAS, STAT5B, USP6NL, AFDN, ARPC5, PAG1, BLK, RPS6KA3, PRKCA, GRB2, PIK3CB, ACTN4, MAPK9, MAP2K4, RAF1, DNM2, EIF2AK2, LCK, PPP2R2B, ARHGDIA, LYN,
YES1, PTEN, BCAR1, STAT1, SFN, TAGLN, MAPK3, MAP2K2, NCK2, PIK3CA, CSK, BRAF, SRF, YWHAZ, PLA2G4A, ARPC2, JAK2, ABI1, PLCG1, MYOCD, ABL1, SIPA1, YWHAG, FYN, LRP1,
PPP2CA, WASL, RAPGEF1, PIK3R1, MYC, ARHGAP35, SLA, ARPC1B, WASF2, SRC, BAIAP2, DOK1, MAPK1, NCKAP1, RAC1, YWHAE, ARAP1, CRK, GAB1, PDGFB, GRB10, PIK3CD, STAT5A, CYFIP2, RAB4A,
NRAS, FOS, NHERF2, YWHAQ, ACTR2, STAT3, PRKCE, MAP2K1, PRKCD, PIK3R6, RHOA, MAP2K7, MAPK8, PIK3R5, KSR1, IQGAP1, VAV2, RAP1A, EPS8, ITGAV, JUN, JUND, PTPN11, MAPK10, ELK1
